Pdik1l
Mus musculus, miEAA, NPInter mature

microRNAs (6):
mmu-miR-466d-3p, mmu-miR-466h-5p, mmu-miR-466j, mmu-miR-466k, mmu-miR-574-3p, mmu-miR-669a-5p
